atrial heart septal defect 9
Drosophila melanogaster, Alliance of Genome Resources disease annotations

An atrial heart septal defect that has material basis in heterozygous mutation in the GATA6 gene on chromosome 18q11.

Identifier: DOID:0110114
Synonyms: ASD9; atrial septal defect 9
Parent terms: is a autosomal dominant disease; is a atrial heart septal defect
Evidence codes: IEA electronic annotation

Associated genes (1):
- pnr (pannier): implicated via orthology, IEA based on GATA6 (Hsa)
